Organism: Homo sapiens
Source: Probes & Drugs

Targets (32):
- ALDH1A1 (aldehyde dehydrogenase 1 family member A1): biochemical pActivity 4.65
- ALOX12 (arachidonate 12-lipoxygenase, 12S type): biochemical pActivity 4.9
- ALOX15 (arachidonate 15-lipoxygenase): biochemical pActivity 5.2
- AMPC: biochemical pActivity 5.55
- BLM (BLM RecQ like helicase): biochemical pActivity 4.5
- CHRM1 (cholinergic receptor muscarinic 1): biochemical pActivity 4.8
- CYP1A2 (cytochrome P450 family 1 subfamily A member 2): biochemical pActivity 5.0
- CYP2D6 (cytochrome P450 family 2 subfamily D member 6 (gene/pseudogene)): biochemical pActivity 4.4
- CYP3A4 (cytochrome P450 family 3 subfamily A member 4): biochemical pActivity 5.4
- EGFR (epidermal growth factor receptor): biochemical pActivity 6.12; cellular pActivity 6.05
- ERBB2 (erb-b2 receptor tyrosine kinase 2): biochemical pActivity 4.64
- FTL (ferritin light chain): biochemical pActivity 4.55
- GMNN (geminin DNA replication inhibitor): biochemical pActivity 5.55
- GRIN1 (glutamate ionotropic receptor NMDA type subunit 1): biochemical pActivity 5.77
- GRIN2B (glutamate ionotropic receptor NMDA type subunit 2B): biochemical pActivity 5.77
- HIF1A (hypoxia inducible factor 1 subunit alpha): biochemical pActivity 5.0
- HPGD (15-hydroxyprostaglandin dehydrogenase): biochemical pActivity 4.6
- HSD17B10 (hydroxysteroid 17-beta dehydrogenase 10): biochemical pActivity 4.7
- KDM4E (lysine demethylase 4E): biochemical pActivity 4.85
- KMT2A (lysine methyltransferase 2A): biochemical pActivity 4.7
- LEF: biochemical pActivity 4.6
- MAPK1 (mitogen-activated protein kinase 1): biochemical pActivity 4.53
- MAPT (microtubule associated protein tau): biochemical pActivity 5.05
- MEN1 (menin 1): biochemical pActivity 4.7
- MTOR (mechanistic target of rapamycin kinase): cellular pActivity 4.86
- NFKB1 (nuclear factor kappa B subunit 1): biochemical pActivity 5.85
- PKM (pyruvate kinase M1/2): biochemical pActivity 8.49
- PMP22 (peripheral myelin protein 22): biochemical pActivity 4.67
- RECQL (RecQ like helicase): biochemical pActivity 4.4
- THPO (thrombopoietin): biochemical pActivity 5.9
- TP53 (tumor protein p53): biochemical pActivity 5.0
- TSHR (thyroid stimulating hormone receptor): biochemical pActivity 4.4

Compound: Tyrphostin AG 698
